N-acylglucosamine 2-epimerase activity
Canis lupus familiaris, Gene Ontology annotations

Catalysis of the reaction: N-acyl-D-glucosamine = N-acyl-D-mannosamine.

Identifier: GO:0050121
Parent terms: is a racemase and epimerase activity, acting on carbohydrates and derivatives
Aspect: molecular function
Evidence codes: IEA electronic annotation; ISS sequence or structural similarity

Genes annotated directly (1):
- RENBP (renin binding protein): enables, IEA; ISS
